# Natural Killer T Cells

Organism: Homo sapiens
Source: Enrichr library PanglaoDB Augmented 2021
Set type: marker genes of a cell type
Resource: https://panglaodb.se/

Genes (118):
- TNFSF8 (TNF superfamily member 8)
- ZBTB16 (zinc finger and BTB domain containing 16)
- TRBC2 (T cell receptor beta constant 2)
- SIRPG (signal regulatory protein gamma)
- FGR (FGR proto-oncogene, Src family tyrosine kinase)
- CD247 (CD247 molecule)
- MYO1G (myosin IG)
- CD96 (CD96 molecule)
- CYTH4 (cytohesin 4)
- IL2RG (interleukin 2 receptor subunit gamma)
- FASLG (Fas ligand)
- CD6 (CD6 molecule)
- CXCR4 (C-X-C motif chemokine receptor 4)
- CD28 (CD28 molecule)
- UBASH3A (ubiquitin associated and SH3 domain containing A)
- NCAM1 (neural cell adhesion molecule 1)
- MYO1F (myosin IF)
- SH2D1A (SH2 domain containing 1A)
- CST7 (cystatin F)
- GATA3 (GATA binding protein 3)
- CD44 (CD44 molecule (IN blood group))
- GIMAP4 (GTPase, IMAP family member 4)
- LCP2 (lymphocyte cytosolic protein 2)
- NKG7 (natural killer cell granule protein 7)
- SLAMF6 (SLAM family member 6)
- GRAP2 (GRB2 related adaptor protein 2)
- GPR65 (G protein-coupled receptor 65)
- TCF7 (transcription factor 7)
- TNFRSF8 (TNF receptor superfamily member 8)
- BIN2 (bridging integrator 2)
- GMFG (glia maturation factor gamma)
- GIMAP1 (GTPase, IMAP family member 1)
- ZNF831 (zinc finger protein 831)
- SELPLG (selectin P ligand)
- CD3D (CD3 delta subunit of T-cell receptor complex)
- RASAL3 (RAS protein activator like 3)
- IL18RAP (interleukin 18 receptor accessory protein)
- NCR3 (natural cytotoxicity triggering receptor 3)
- SLAMF1 (signaling lymphocytic activation molecule family member 1)
- ZAP70 (zeta chain of T cell receptor associated protein kinase 70)
- TRAC (T cell receptor alpha constant)
- CD48 (CD48 molecule)
- ITGAL (integrin subunit alpha L)
- S1PR4 (sphingosine-1-phosphate receptor 4)
- TRDC (T cell receptor delta constant)
- LSP1 (lymphocyte specific protein 1)
- THEMIS (thymocyte selection associated)
- P2RY10 (P2Y receptor family member 10)
- ITGB2 (integrin subunit beta 2)
- ARHGAP30 (Rho GTPase activating protein 30)
- IL12RB1 (interleukin 12 receptor subunit beta 1)
- GIMAP7 (GTPase, IMAP family member 7)
- TRBC1 (T cell receptor beta constant 1)
- CD69 (CD69 molecule)
- GZMK (granzyme K)
- SELL (selectin L)
- KLRB1 (killer cell lectin like receptor B1)
- MAP3K8 (mitogen-activated protein kinase kinase kinase 8)
- ICOS (inducible T cell costimulator)
- CTSW (cathepsin W)
- RORA (RAR related orphan receptor A)
- GPR171 (G protein-coupled receptor 171)
- SASH3 (SAM and SH3 domain containing 3)
- GIMAP5 (GTPase, IMAP family member 5)
- IL17RA (interleukin 17 receptor A)
- S1PR1 (sphingosine-1-phosphate receptor 1)
- TIGIT (T cell immunoreceptor with Ig and ITIM domains)
- LTB (lymphotoxin beta)
- GZMA (granzyme A)
- CD40LG (CD40 ligand)
- EGR1 (early growth response 1)
- GIMAP6 (GTPase, IMAP family member 6)
- GBP5 (guanylate binding protein 5)
- PARVG (parvin gamma)
- STYK1 (STY kinase 1)
- CCL4 (C-C motif chemokine ligand 4)
- DOK2 (docking protein 2)
- TAGAP (T cell activation RhoGTPase activating protein)
- PRF1 (perforin 1)
- IL12RB2 (interleukin 12 receptor subunit beta 2)
- GZMB (granzyme B)
- IL2RB (interleukin 2 receptor subunit beta)
- GNLY (granulysin)
- GZMH (granzyme H)
- IL10RA (interleukin 10 receptor subunit alpha)
- TRAT1 (T cell receptor associated transmembrane adaptor 1)
- IKZF1 (IKAROS family zinc finger 1)
- PSTPIP1 (proline-serine-threonine phosphatase interacting protein 1)
- CXCR3 (C-X-C motif chemokine receptor 3)
- ITK (IL2 inducible T cell kinase)
- GPR174 (G protein-coupled receptor 174)
- PYHIN1 (pyrin and HIN domain family member 1)
- CD300A (CD300a molecule)
- SLA (Src like adaptor)
- PIK3R5 (phosphoinositide-3-kinase regulatory subunit 5)
- ARHGAP25 (Rho GTPase activating protein 25)
- CD244 (CD244 molecule)
- NR4A1 (nuclear receptor subfamily 4 group A member 1)
- IL16 (interleukin 16)
- TRAF3IP3 (TRAF3 interacting protein 3)
- EVI2B (ecotropic viral integration site 2B)
- CD53 (CD53 molecule)
- CD3E (CD3 epsilon subunit of T-cell receptor complex)
- DPEP2 (dipeptidase 2)
- AOAH (acyloxyacyl hydrolase)
- GVINP1 (GTPase, very large interferon inducible pseudogene 1)
- PTPRCAP (protein tyrosine phosphatase receptor type C associated protein)
- ARHGAP9 (Rho GTPase activating protein 9)
- SLAMF7 (SLAM family member 7)
- CD5 (CD5 molecule)
- PTPRC (protein tyrosine phosphatase receptor type C)
- CD52 (CD52 molecule)
- CD2 (CD2 molecule)
- CCR5 (C-C motif chemokine receptor 5)
- TBX21 (T-box transcription factor 21)
- CYTIP (cytohesin 1 interacting protein)
- SNX20 (sorting nexin 20)
- JAML (junction adhesion molecule like)
